Curated Gene Ontology annotations of one organism
Evidence codes: EXP inferred from experiment; ISS sequence or structural similarity

extracellular region (cellular component, GO:0005576)
- rodA (Class I hydrophobin rodA): located in, EXP PMID:18093806; located in, EXP PMID:19713928

nucleus (cellular component, GO:0005634)
- brlA (C2H2 type master regulator of conidiophore development brlA): located in, ISS

NADPH-hemoprotein reductase activity (molecular function, GO:0003958)
- CYP505E4 (Self-sufficient cytochrome P450 monooxygenase CYP505E4): enables, EXP PMID:36607403

oxidoreductase activity, acting on paired donors, with incorporation or reduction of molecular oxygen, reduced flavin or flavoprotein as one donor, and incorporation of one atom of oxygen (molecular function, GO:0016712)
- CYP505E4: enables, EXP PMID:36607403

Organism: Penicillium camemberti FM 013
